# POLYMICROGYRIA, PERISYLVIAN, WITH CEREBELLAR HYPOPLASIA AND ARTHROGRYPOSIS

Organism: Homo sapiens
Source: Rat Genome Database disease ontology annotations
Evidence codes: IAGP association of genotype and phenotype

Genes annotated directly (1):
- PI4KA (phosphatidylinositol 4-kinase alpha): IAGP from ClinVar; IAGP from OMIM; IAGP from ClinVar PMID:25741868; 1 more

Identifier: DOID:9008864
Synonyms: NEDSPLB; neurodevelopmental disorder with spasticity, hypomyelinating leukodystrophy, and brain abnormalities; perisylvian polymicrogyria, cerebellar hypoplasia, and arthrogryposis; PMGYCHA
Parent terms: is a cerebellar hypoplasia; is a complex cortical dysplasia with other brain malformations 14B; is a arthrogryposis multiplex congenita
